epidermal growth factor receptor binding (GO:0005154)
Homo sapiens, miEAA, GO Annotations indirect mature

microRNAs (591):
hsa-miR-2276-5p hsa-miR-4775 hsa-miR-6893-5p hsa-miR-6756-3p hsa-miR-192-5p hsa-miR-6752-3p hsa-miR-6788-5p hsa-miR-6747-3p hsa-miR-3923 hsa-miR-548ay-3p hsa-miR-6769b-3p hsa-miR-33a-5p hsa-miR-520h hsa-miR-485-5p hsa-miR-3680-3p hsa-miR-302c-5p hsa-miR-5585-3p hsa-miR-5196-5p hsa-miR-6808-5p hsa-miR-30a-3p hsa-miR-106a-5p hsa-miR-2467-3p hsa-miR-34a-5p hsa-miR-6738-3p hsa-miR-6737-5p
hsa-miR-583 hsa-miR-3689a-3p hsa-miR-105-5p hsa-miR-150-5p hsa-miR-3161 hsa-miR-3606-3p hsa-miR-3692-5p hsa-miR-4472 hsa-miR-5011-5p hsa-miR-6088 hsa-let-7i-5p hsa-miR-30e-5p hsa-miR-6791-3p hsa-miR-195-5p hsa-miR-6787-5p hsa-miR-3975 hsa-miR-218-1-3p hsa-miR-558 hsa-miR-3913-5p hsa-miR-4713-5p hsa-miR-3612 hsa-miR-187-5p hsa-miR-377-5p hsa-miR-6513-5p hsa-miR-30c-2-3p
hsa-miR-6747-5p hsa-miR-5197-3p hsa-miR-6071 hsa-miR-3127-3p hsa-miR-557 hsa-miR-2116-3p hsa-miR-548t-3p hsa-miR-548x-3p hsa-miR-6719-3p hsa-miR-106b-5p hsa-miR-1267 hsa-miR-301a-5p hsa-miR-4447 hsa-miR-571 hsa-miR-200c-3p hsa-miR-511-3p hsa-miR-548z hsa-miR-8059 hsa-miR-548x-5p hsa-miR-5704 hsa-miR-8065 hsa-miR-6856-5p hsa-miR-1255b-5p hsa-miR-146a-5p hsa-miR-6744-3p
hsa-miR-6845-3p hsa-miR-3977 hsa-miR-8085 hsa-miR-6780a-3p hsa-miR-1910-5p hsa-miR-520g-3p hsa-miR-4433a-5p hsa-miR-574-5p hsa-miR-22-3p hsa-miR-642b-3p hsa-miR-4433a-3p hsa-miR-130b-3p hsa-miR-6133 hsa-miR-608 hsa-miR-4779 hsa-miR-222-5p hsa-miR-1304-5p hsa-miR-219a-1-3p hsa-miR-3126-5p hsa-miR-3155b hsa-miR-484 hsa-miR-491-5p hsa-miR-338-5p hsa-miR-4674 hsa-let-7g-5p
hsa-miR-5001-3p hsa-miR-939-3p hsa-miR-548aj-5p hsa-miR-4500 hsa-miR-4723-3p hsa-miR-6894-5p hsa-miR-6739-5p hsa-miR-548ah-3p hsa-miR-3691-3p hsa-miR-455-3p hsa-miR-4708-5p hsa-miR-4734 hsa-miR-504-5p hsa-miR-324-3p hsa-miR-7111-3p hsa-miR-636 hsa-miR-6867-5p hsa-miR-548bb-3p hsa-miR-6821-3p hsa-miR-380-3p hsa-miR-4686 hsa-miR-3928-3p hsa-miR-5707 hsa-miR-6165 hsa-miR-1224-5p
hsa-miR-1-3p hsa-miR-3663-3p hsa-miR-4659a-3p hsa-let-7a-5p hsa-miR-6834-3p hsa-miR-6807-5p hsa-miR-18a-3p hsa-miR-520d-3p hsa-miR-450b-5p hsa-miR-4469 hsa-miR-302d-3p hsa-miR-1910-3p hsa-miR-3136-3p hsa-miR-3151-5p hsa-miR-4768-3p hsa-miR-4635 hsa-miR-16-5p hsa-miR-8082 hsa-miR-130a-3p hsa-miR-7-5p hsa-miR-3140-3p hsa-miR-27b-3p hsa-miR-372-3p hsa-miR-497-5p hsa-miR-215-5p
hsa-miR-8073 hsa-miR-221-3p hsa-miR-329-3p hsa-miR-378a-5p hsa-miR-548aq-3p hsa-miR-33b-5p hsa-miR-628-5p hsa-miR-4706 hsa-miR-15b-5p hsa-miR-4526 hsa-miR-125a-3p hsa-miR-301b-5p hsa-miR-1260a hsa-miR-19a-5p hsa-miR-548aj-3p hsa-miR-548az-5p hsa-miR-5089-5p hsa-miR-19b-3p hsa-miR-5584-5p hsa-miR-6742-3p hsa-miR-200b-3p hsa-miR-19a-3p hsa-miR-519c-3p hsa-miR-4282 hsa-miR-181b-5p
hsa-miR-6796-5p hsa-miR-6888-5p hsa-miR-143-3p hsa-miR-29a-3p hsa-miR-6875-5p hsa-miR-765 hsa-miR-26a-2-3p hsa-miR-4715-5p hsa-miR-4732-5p hsa-miR-9500 hsa-miR-3940-5p hsa-miR-6838-5p hsa-miR-6873-3p hsa-miR-520f-3p hsa-miR-298 hsa-miR-26a-1-3p hsa-miR-15a-5p hsa-miR-3194-3p hsa-miR-6129 hsa-miR-6081 hsa-miR-410-3p hsa-miR-146b-5p hsa-miR-4717-5p hsa-miR-221-5p hsa-miR-3173-3p
hsa-miR-103a-2-5p hsa-miR-30d-5p hsa-miR-7110-3p hsa-miR-4437 hsa-miR-4695-3p hsa-miR-541-5p hsa-miR-4433b-3p hsa-miR-6810-3p hsa-miR-30c-5p hsa-miR-3121-3p hsa-miR-139-5p hsa-miR-17-5p hsa-miR-6844 hsa-miR-361-5p hsa-miR-6506-5p hsa-miR-30c-1-3p hsa-miR-6818-5p hsa-miR-892c-5p hsa-miR-6511a-5p hsa-miR-6731-5p hsa-miR-6875-3p hsa-miR-6760-5p hsa-miR-548j-3p hsa-miR-6882-3p hsa-miR-376c-3p
hsa-miR-433-3p hsa-miR-506-5p hsa-miR-2114-3p hsa-miR-6822-5p hsa-miR-3120-3p hsa-miR-204-3p hsa-miR-522-3p hsa-miR-580-3p hsa-miR-6834-5p hsa-miR-629-3p hsa-miR-4646-5p hsa-miR-431-5p hsa-miR-30d-3p hsa-miR-6790-3p hsa-miR-3164 hsa-miR-302c-3p hsa-miR-6819-5p hsa-miR-4458 hsa-miR-4421 hsa-miR-6765-5p hsa-miR-6892-3p hsa-miR-4641 hsa-miR-197-3p hsa-miR-20b-5p hsa-miR-4653-3p
hsa-miR-1260b hsa-miR-4722-5p hsa-let-7d-5p hsa-miR-4495 hsa-miR-4735-5p hsa-miR-1226-3p hsa-miR-4689 hsa-miR-6809-3p hsa-miR-6086 hsa-miR-4727-5p hsa-miR-4999-3p hsa-miR-29c-3p hsa-miR-1908-5p hsa-miR-125a-5p hsa-miR-95-3p hsa-miR-4312 hsa-miR-532-3p hsa-miR-6509-3p hsa-miR-1976 hsa-miR-6507-5p hsa-miR-6823-3p hsa-miR-1266-3p hsa-miR-665 hsa-miR-526b-3p hsa-miR-4728-5p
hsa-miR-429 hsa-miR-642a-3p hsa-miR-4519 hsa-miR-6779-5p hsa-miR-6812-5p hsa-miR-6799-5p hsa-miR-4797-5p hsa-miR-129-5p hsa-miR-6820-3p hsa-miR-744-3p hsa-miR-6881-3p hsa-miR-4306 hsa-miR-520c-3p hsa-miR-627-3p hsa-miR-4257 hsa-miR-4311 hsa-miR-200a-3p hsa-miR-6793-5p hsa-miR-4749-5p hsa-miR-940 hsa-miR-1827 hsa-miR-6884-5p hsa-miR-1281 hsa-miR-93-5p hsa-miR-548ar-3p
hsa-miR-383-3p hsa-miR-548aa hsa-miR-6715b-3p hsa-miR-548ae-3p hsa-miR-526b-5p hsa-miR-1288-5p hsa-miR-576-5p hsa-miR-302e hsa-miR-6769b-5p hsa-let-7f-5p hsa-miR-193a-3p hsa-miR-520b-3p hsa-miR-92a-3p hsa-miR-181a-5p hsa-miR-4507 hsa-miR-7977 hsa-miR-4784 hsa-miR-548f-5p hsa-miR-663a hsa-miR-548ac hsa-miR-519a-3p hsa-miR-7159-3p hsa-miR-28-5p hsa-miR-2467-5p hsa-miR-6778-3p
hsa-miR-10b-5p hsa-miR-6730-3p hsa-miR-6766-5p hsa-miR-6891-5p hsa-miR-4436b-5p hsa-miR-210-5p hsa-miR-6867-3p hsa-miR-374b-3p hsa-miR-454-3p hsa-miR-98-5p hsa-miR-548am-3p hsa-miR-650 hsa-miR-342-5p hsa-miR-6801-3p hsa-miR-532-5p hsa-miR-223-5p hsa-miR-142-3p hsa-miR-6783-3p hsa-miR-548f-3p hsa-miR-4448 hsa-miR-4747-5p hsa-miR-6852-5p hsa-miR-7162-3p hsa-miR-3193 hsa-miR-4753-3p
hsa-miR-655-5p hsa-miR-4471 hsa-miR-30e-3p hsa-miR-29b-3p hsa-miR-4640-5p hsa-miR-1468-3p hsa-miR-4326 hsa-miR-30b-5p hsa-miR-138-2-3p hsa-miR-302b-3p hsa-miR-507 hsa-miR-203a-3p hsa-miR-5683 hsa-miR-141-3p hsa-miR-4786-5p hsa-miR-5582-5p hsa-miR-6780a-5p hsa-miR-887-5p hsa-miR-152-3p hsa-miR-497-3p hsa-miR-4510 hsa-miR-6858-5p hsa-miR-6769a-5p hsa-miR-505-3p hsa-miR-4691-5p
hsa-miR-132-3p hsa-let-7b-5p hsa-miR-100-5p hsa-miR-10a-5p hsa-miR-26a-5p hsa-miR-619-5p hsa-miR-7158-3p hsa-miR-342-3p hsa-miR-181a-2-3p hsa-miR-93-3p hsa-miR-6756-5p hsa-miR-3689c hsa-miR-5582-3p hsa-miR-3143 hsa-miR-6742-5p hsa-miR-6840-3p hsa-miR-1233-3p hsa-miR-28-3p hsa-miR-135a-3p hsa-miR-4274 hsa-miR-3153 hsa-miR-6792-3p hsa-miR-1295b-3p hsa-miR-186-3p hsa-miR-124-3p
hsa-miR-1224-3p hsa-miR-5571-3p hsa-miR-5002-3p hsa-miR-20a-5p hsa-miR-4275 hsa-miR-548ap-3p hsa-miR-519d-3p hsa-miR-548a-3p hsa-miR-365a-3p hsa-miR-27a-3p hsa-miR-196a-3p hsa-miR-520a-3p hsa-let-7c-5p hsa-miR-149-3p hsa-miR-378a-3p hsa-miR-766-5p hsa-miR-548e-3p hsa-miR-4295 hsa-miR-345-3p hsa-miR-424-5p hsa-miR-4644 hsa-miR-24-3p hsa-miR-7855-5p hsa-miR-6885-3p hsa-miR-4717-3p
hsa-miR-1913 hsa-miR-4632-3p hsa-miR-3660 hsa-miR-4659b-3p hsa-miR-190a-3p hsa-miR-181d-5p hsa-miR-548h-3p hsa-miR-513b-3p hsa-miR-6781-3p hsa-miR-4684-5p hsa-miR-301a-3p hsa-miR-759 hsa-miR-548v hsa-miR-224-3p hsa-miR-185-5p hsa-let-7e-5p hsa-miR-656-3p hsa-miR-6878-3p hsa-miR-4664-5p hsa-miR-7108-3p hsa-miR-6731-3p hsa-miR-4659a-5p hsa-miR-145-5p hsa-miR-4524b-5p hsa-miR-4695-5p
hsa-miR-6733-5p hsa-miR-3915 hsa-miR-26b-5p hsa-miR-23a-3p hsa-miR-490-3p hsa-miR-6130 hsa-miR-6516-5p hsa-miR-302a-3p hsa-miR-411-5p hsa-miR-367-5p hsa-miR-4680-5p hsa-miR-760 hsa-miR-6783-5p hsa-miR-141-5p hsa-miR-4770 hsa-miR-8055 hsa-miR-3144-3p hsa-miR-4524a-5p hsa-miR-6514-5p hsa-miR-486-5p hsa-miR-548t-5p hsa-miR-513c-3p hsa-miR-7853-5p hsa-miR-4534 hsa-miR-5589-3p
hsa-miR-548d-3p hsa-miR-744-5p hsa-miR-374a-3p hsa-miR-6829-3p hsa-miR-92b-3p hsa-miR-1539 hsa-miR-3934-5p hsa-miR-33a-3p hsa-miR-99a-5p hsa-miR-6833-3p hsa-miR-4762-5p hsa-miR-3188 hsa-miR-19b-2-5p hsa-miR-4528 hsa-miR-5586-3p hsa-miR-640 hsa-miR-96-3p hsa-miR-3163 hsa-miR-202-3p hsa-miR-1273h-5p hsa-miR-3122 hsa-miR-660-3p hsa-miR-513a-3p hsa-miR-582-3p hsa-miR-519b-3p
hsa-miR-2682-3p hsa-miR-4642 hsa-miR-335-3p hsa-miR-4284 hsa-miR-323a-3p hsa-miR-5701 hsa-miR-4438 hsa-miR-1255a hsa-miR-764 hsa-miR-624-5p hsa-miR-3150b-3p hsa-miR-335-5p hsa-miR-578 hsa-miR-1236-5p hsa-miR-6836-3p hsa-miR-222-3p hsa-miR-4757-5p hsa-miR-3666 hsa-miR-6832-3p hsa-miR-4731-5p hsa-miR-15a-3p hsa-miR-2054 hsa-miR-3689b-3p hsa-miR-6750-5p hsa-miR-1277-5p
hsa-miR-944 hsa-miR-548aw hsa-miR-301b-3p hsa-miR-4746-5p hsa-miR-6832-5p hsa-miR-4293 hsa-miR-6127 hsa-miR-30a-5p hsa-miR-599 hsa-miR-3658 hsa-miR-545-3p hsa-miR-544b hsa-miR-6077 hsa-miR-6757-5p hsa-miR-7106-5p hsa-miR-6785-5p hsa-miR-1228-3p hsa-miR-7155-3p hsa-miR-6883-5p hsa-miR-4649-3p hsa-miR-6814-5p hsa-miR-4266 hsa-miR-5699-3p hsa-miR-548as-3p hsa-miR-6499-3p
hsa-miR-32-3p hsa-miR-642a-5p hsa-miR-548g-5p hsa-miR-203b-3p hsa-miR-450a-1-3p hsa-miR-19b-1-5p hsa-miR-6504-3p hsa-miR-548at-3p hsa-miR-181d-3p hsa-miR-5682 hsa-miR-375-3p hsa-miR-6758-5p hsa-miR-6501-3p hsa-miR-6873-5p hsa-miR-3155a hsa-miR-4726-5p hsa-miR-155-5p hsa-miR-373-3p hsa-miR-101-5p hsa-miR-302f hsa-miR-5589-5p hsa-miR-4651 hsa-miR-769-5p hsa-miR-3675-3p hsa-miR-299-3p
hsa-miR-512-3p hsa-miR-585-5p hsa-miR-548az-3p hsa-miR-4742-3p hsa-miR-30b-3p hsa-miR-4659b-5p hsa-miR-1225-3p hsa-miR-4768-5p hsa-miR-6508-3p hsa-miR-3183 hsa-miR-6817-3p hsa-miR-6749-3p hsa-miR-130b-5p hsa-miR-218-5p hsa-miR-1343-3p hsa-miR-520e-3p
